Organism: Candida parapsilosis CDC317
Source: Gene Ontology annotations
Aspect: cellular component
Evidence codes: IEA electronic annotation

Genes annotated directly: located in, IEA (4):
- CMD1 (calmodulin)
- KIN2 (serine/threonine protein kinase)
- PHR2 (1,3-beta-glucanosyltransferase)
- RHO2 (Rho family GTPase)

GO term: old growing cell tip
A cell tip which has existed for at least one complete cell cycle, and at which polarized growth occurs. For example, in fission yeast the cell end that existed prior to cell division grows immediately after division, and contains a distinctive complement of proteins including actin cytoskeletal structures.
Identifier: GO:0035840
Synonyms: old growing cell end
Parent terms: is a growing cell tip
